# regulation of vascular endothelial growth factor receptor signaling pathway

Organism: Homo sapiens
Source: Harmonizome dataset GO Biological Process Annotations 2025
Set type: biological process
Association: gene-biological process associations from curated gene annotations
Measurement: association by literature curation

Any process that modulates the frequency, rate or extent of vascular endothelial growth factor receptor signaling pathway activity. (Gene Ontology, GO_0030947)

Genes (27):
- CADM4 (cell adhesion molecule 4)
- DAB2IP (DAB2 interacting protein)
- DLL1 (delta like canonical Notch ligand 1)
- EMILIN1 (elastin microfibril interfacer 1)
- EPN2 (epsin 2)
- GRB10 (growth factor receptor bound protein 10)
- HGS (hepatocyte growth factor-regulated tyrosine kinase substrate)
- HHEX (hematopoietically expressed homeobox)
- HIF1A (hypoxia inducible factor 1 subunit alpha)
- HIF1AN (hypoxia inducible factor 1 subunit alpha inhibitor)
- IL1B (interleukin 1 beta)
- ITGA5 (integrin subunit alpha 5)
- ITGB3 (integrin subunit beta 3)
- MIA3 (MIA SH3 domain ER export factor 3)
- MMRN1 (multimerin 1)
- MMRN2 (multimerin 2)
- MT3 (metallothionein 3)
- NEDD4 (NEDD4 E3 ubiquitin protein ligase)
- NRP1 (neuropilin 1)
- PDCD6 (programmed cell death 6)
- PRKCB (protein kinase C beta)
- PRKD2 (protein kinase D2)
- PTPN1 (protein tyrosine phosphatase non-receptor type 1)
- ROBO1 (roundabout guidance receptor 1)
- TMEM204 (transmembrane protein 204)
- VEGFB (vascular endothelial growth factor B)
- VTN (vitronectin)

Link: http://amigo.geneontology.org/amigo/term/GO:0030947
